Organism: Homo sapiens
Source: miEAA, miRPathDB GO Biological process mature

microRNAs (10):
hsa-miR-133b, hsa-miR-143-3p, hsa-miR-145-5p, hsa-miR-146a-5p, hsa-miR-196b-5p, hsa-miR-26a-5p, hsa-miR-29a-3p, hsa-miR-29b-3p, hsa-miR-29c-3p, hsa-miR-451a

microRNA set: endodermal cell differentiation
